# DNDI1417072

Organism: Homo sapiens
Source: DGIdb

Targets (6):
- CYP2C19 (cytochrome P450 family 2 subfamily C member 19): DTC
- CYP3A4 (cytochrome P450 family 3 subfamily A member 4): DTC
- EHMT2 (euchromatic histone lysine methyltransferase 2): DTC
- GMNN (geminin DNA replication inhibitor): DTC
- PLK1 (polo like kinase 1): DTC
- VDR (vitamin D receptor): DTC
